GOMF_SPERMIDINE_TRANSMEMBRANE_TRANSPORTER_ACTIVITY
Homo sapiens, MSigDB 2026.2.Hs, GO molecular function

spermidine transmembrane transporter activity

Exact source: GO:0015606

Members (5):
SLC22A1, SLC22A3, SLC45A4, SLC22A2, SLC22A16
